PMC2943625-supp Gkq287 SupplResults.xls-Result Trips AR-Modulator Gene Symbol AR
Homo sapiens, Enrichr library Rummagene transcription factors

Study: PMC2943625
Set type: gene sets mined from supplementary tables of open-access papers
Resource: https://rummagene.com/

Genes (47):
SP1, COX5B, RUNX2, SART3, PIAS4, MED1, RUNX1, EFCAB6, RB1, ATF2, RBAK, ZMIZ1, TGFB1I1, RAD54L2, SPDEF, ESR1, DDC, RELA, PIAS2, NCOA1, CASP1, SRY, FOXO1, RAC3, CDK6,
CAV1, HIPK3, CCND1, SMAD3, NISCH, PAK6, FLNA, FHL2, CCNE1, BAG1, BUB1B-PAK6, MDM2, BRCA1, PTEN, JUN, EGFR, CALR, JMJD1C, RAD9A, NR0B2, PXN, NR3C1
